Gene list: T Cell Thymus CL:0000084
Species: Mus musculus
Database: Enrichr library Tabula Muris
Set type: marker genes of a cell type
Resource: https://tabula-muris.ds.czbiohub.org/

Genes (91):
Ccr9, Ap3s1, Aqp11, Arhgdib, Arhgef1, Arl5c, Arpp21, Bcl11b, Camk4, Ccnd3, Cd247, Cd27, Cd28, Cd3d, Cd3e, Cd3g, Cd4, Cd5, Cd6, Cd8a, Cd96, Cdca7, Celf2, Clk3, Coro1a,
Dck, Def6, Dgka, Dntt, Dok2, Edem1, Endou, Ets1, Gata3, Gmfg, Hdac7, Il16, Il21r, Itgal, Itgb2, Itk, Jakmip1, Kcnn4, Klf13, Lat, Lck, Lcp2, Ldhb, Lef1, Limd2,
Mier1, Myb, Nherf1, Nsg2, Ppm1h, Prkcq, Prrc2c, Ptpn7, Ptprc, Ptprcap, Rag1, Rag2, Ramp1, Rasgrp1, Rhoh, Rmnd5a, Rorc, Sash3, Satb1, Selplg, Sla, Sh2d1a, Sh2d2a, Sh3kbp1, Skap1,
Sla2, Slc16a5, Smc4, Sox4, Stmn1, Tbxa2r, Tcf7, Themis, Thy1, Tox, Trat1, Tsc22d4, Txk, Ubash3a, Zap70, Znrf1
